Organism: Homo sapiens
Source: miEAA, miRPathDB GO Biological process mature

microRNAs (6):
- hsa-miR-1226-5p
- hsa-miR-34a-5p
- hsa-miR-6074
- hsa-miR-6734-5p
- hsa-miR-6834-5p
- hsa-miR-92a-3p

microRNA set: centrosome separation
